# endothelial tip cell fate specification

Organism: Gallus gallus
Source: Gene Ontology annotations
Aspect: biological process
Evidence codes: IEA electronic annotation

The process involved in the specification of identity of an endothelial tip cell. Once specification has taken place, a cell will be committed to differentiate down a specific pathway if left in its normal environment. An endothelial tip cell is a specialized endothelial cell localized to the leading edge of an angiogenic sprout that senses extracellular signals and guides the directed growth of blood vessels.

Genes annotated directly (1):
- DLL1 (delta like canonical Notch ligand 1): involved in, IEA

Identifier: GO:0097102
Synonyms: angiogenic tip cell fate specification
Parent terms: is a blood vessel endothelial cell fate specification; part of sprouting angiogenesis
